GO term: dihydrofolate reductase activity
Species: Xenopus laevis
Database: Gene Ontology annotations
Description: Catalysis of the reaction: 5,6,7,8-tetrahydrofolate + NADP+ = 7,8-dihydrofolate + NADPH + H+.
Identifier: GO:0004146
Synonyms: dihydrofolate reduction
Parent terms: is a oxidoreductase activity, acting on the CH-NH group of donors, NAD or NADP as acceptor
Aspect: molecular function
Evidence codes: IEA electronic annotation

Genes annotated directly (1):
- dhfr.L (dihydrofolate reductase L homeolog): enables, IEA
